Organism: Homo sapiens
Source: ChEA3, Enrichr query co-occurrence library
Content: the 300 genes that most often appear with the factor in gene lists submitted for enrichment analysis

Co-occurring genes (299):
GLI2, AURKB, EGR1, PTCH1, FOS, BHLHE40, COL1A1, PXDN, CCND1, NCOA3, DDR2, KLF4, CXCL10, HOOK2, CCN2, DLEC1, MYC, JUN, MMP2, CDKN1A, THBS1, LRIG1, COL5A1, TNC, SERPINE1,
EGR2, IGFBP5, VEGFA, COL3A1, CXXC1, CCND2, CXCL12, FN1, CYP1B1, SFRP1, FGFR1, FGFR2, PTP4A3, TINAGL1, PDGFRA, WNT5A, DDIT4, VCAN, TGFBI, ID3, CXCR4, ATF3, IGFBP3, NR4A1, PDGFRB,
CHEK2, FST, ID1, BMP4, ETV4, GATD3, GJA1, LOXL2, GDF15, TIMP3, DUSP6, PTGS2, SOX2, FZD9, SGK1, DCN, ACTA2, GLI3, HHIP, CCN1, SFRP2, FOSB, LUM, FANCA, TGFB2,
SULF1, IGF2, VSIG2, PKN1, NGFR, PLAU, DUSP12, PRDM1, SOX9, COL1A2, APOE, PGF, MFAP4, DACT1, EPAS1, COL18A1, NOTCH3, LPAR1, LEF1, SPARC, VIM, CDH11, COL6A2, ADAMTS1, SOCS3,
HHAT, EBF1, CACNA1G, CACNA1A, MRC2, JUNB, EGFR, MYB, LTBP3, THBS2, COL5A2, OSER1, SERPINE2, MYCN, CELSR1, IGF1, EDN1, FGFR3, GAS1, NFATC4, COL14A1, FBN1, TAGLN, ICAM1, ENPP2,
SMIM29, SERPINF1, BCL2, IRS1, GATA3, HOOK1, SNAI2, ALPL, FLNC, KIT, F2R, PPARG, IGFBP4, TGM2, TXNIP, CCDC80, ETS1, MCAM, AXL, EFNA2, TCF7L1, COL6A1, VDR, COL6A3, MME,
COL11A1, CCL2, FZR1, C1D, INHBA, GATA2, ZBTB16, AHNAK, CPA4, TGFB3, SERPINB8, FBLN1, COL2A1, HEY1, BTG2, SNAI1, FBLN2, COL4A1, FBLN5, LTBP4, COL12A1, ID2, LGALS1, FZD2, ITGA5,
GPC4, C1QTNF1, NR4A2, PLTP, POSTN, ATP1A2, ERBB3, CCN4, ADM, SMAD3, FLRT2, POLR2D, PLPP3, MN1, GPC3, PLXNA1, GADD45B, CRABP2, UNC5B, HIC1, RUNX1, TCF7L2, CD44, NPPC, MDK,
FSTL1, ANGPTL4, NFIA, MLF2, HEY2, SLIT1, MMP14, IGFBP6, PLPPR3, MAFB, COL5A3, BIRC5, OLFML3, PLAT, LTBP1, NELL2, MGP, BCL11A, EDNRB, HAS2, PPL, VCAM1, LIF, PDPN, GPX3,
STC2, LOX, SMOX, ALDH1A3, MMP9, GEM, LPL, SOX4, THY1, DPYSL2, CAV1, ANPEP, MKI67, TWIST1, NTRK2, CLDN1, DHRS3, PTN, EPHA2, PTX3, S1PR1, CDK6, FOXC1, NR2F1, PDPK1,
EMP1, CDKN1C, CRLF1, HMCN1, BMF, ABCA1, COL16A1, PLAGL1, ETV1, MYLK, PCDH1, ETV5, REXO2, IGFBP7, AKR1B1, BCL11B, C3, CREB3L1, HTRA1, KDR, FZD7, FLT1, PCOLCE, BCL6, COLEC12,
AXIN2, GFPT2, LONP1, CYP26B1, SPHK1, CTHRC1, DUSP5, ZEB2, SOCS2, PLK2, FKBP5, HSPB1, MAF, PCDHB16, CXCL14, NIBAN1, FAT4, CNTN1, HMOX1, HMGA2, EGR3, CFH, PXMP2, ID4

Transcription factor: GLI1 (GLI family zinc finger 1)
